OR4X2 (Homo sapiens): relations recorded in curated interaction databases

OR4X2 interacts with CIBAR2 (BioGRID) [PMID 33961781]; PCBP3 (BioGRID) [PMID 33961781]; TESMIN (BioGRID) [PMID 33961781]; XAF1 (BioGRID) [PMID 33961781].